Organism: Homo sapiens
Source: Enrichr library DisGeNET
Set type: genes associated with a disease
Resource: https://www.disgenet.org

Genes (17):
- HNRNPA2B1 (heterogeneous nuclear ribonucleoprotein A2/B1)
- DNM2 (dynamin 2)
- TPM2 (tropomyosin 2)
- TPM3 (tropomyosin 3)
- STIM1 (stromal interaction molecule 1)
- TRIM32 (tripartite motif containing 32)
- TTN (titin)
- CASQ1 (calsequestrin 1)
- SIL1 (SIL1 nucleotide exchange factor)
- TRIP4 (thyroid hormone receptor interactor 4)
- SELENON (selenoprotein N)
- ORAI1 (ORAI calcium release-activated calcium modulator 1)
- RYR1 (ryanodine receptor 1)
- MYH7 (myosin heavy chain 7)
- ACTA1 (actin alpha 1, skeletal muscle)
- POPDC1 (popeye domain cAMP effector 1)
- BIN1 (bridging integrator 1)

Gene list: Centrally nucleated skeletal muscle fibers
